Organism: Drosophila melanogaster
Source: FlyEnrichr library Anatomy GeneRIF
Set type: genes linked to the term through PubMed papers that mention both

Genes (35):
44217, Acam, Acp65Aa, br, bsk, bw, chinmo, dpp, Dscam1, EcR, Edg84A, ETHR, exex, Fhos, ftz-f1, fz, IKKepsilon, par-1, Pi3K92E, pros, Rab23, Rok, Rx, sano, Sema1a,
seq, shep, spn-F, stg, Taf10, Taf10b, tau, tll, trio, wg

Gene list: pupa
